Organism: Arabidopsis thaliana
Source: Plant Cistrome DAP-seq (O'Malley et al. 2016)
Assay: DAP-seq on native, methylated leaf genomic DNA
Peaks: 194
Target rule: peak summit from 1,000 bp upstream to 200 bp downstream of the gene start

Genes with a peak near their start (44):
AT5G21960, EMB2423, AT5G54040, AT5G09700, AT1G10980, AT5G23700, RAB18, AGL8, HPL1, AT2G01023, AT1G71280, AT3G10300, ATFP8, SIEL, AT2G07687, AT3G11740, AT5G01732, AT5G04160, AT2G08986, AT3G50430, SHA, AT5G04670, AT4G19430, PLP3b, AT4G38280,
AT5G53260, GAD, TEL1, AT1G71290, AT3G19680, AT3G21215, GER2, AT1G21420, AT5G10340, AT2G44370, AT5G40500, AT4G36090, AT1G06270, YUC11, AT3G14360, AT2G14870, SYN1, AT2G14878, WRKY31

Regulon: SPL3 binding targets
Family: SBP
Product: squamosa promoter binding protein-like 3
GEO sample: GSM1925635
